Organism: Homo sapiens
Source: miEAA, miRBase Seed family mature

microRNAs (1):
- hsa-miR-101-2-5p

microRNA set: CGGUUAU
